hsa-miR-141-5p
Homo sapiens, DIANA-TarBase v9

Targets supported by HITS-CLIP (310):
DDX42, SEMA3C, RPUSD3, DNAJC8, SPG11, LDB2, TSNAX, IDI1, TMEM150C, UTP6, REV3L, DBI, STK38L, HARBI1, CUEDC1, RECQL5, ARFGEF2, KNTC1, PIK3CB, RPTOR, DCUN1D1, DPP3, COG5, XIAP, IL6R,
C19orf12, XRN2, RNF114, FOSL2, RLF, QRICH1, TOB1, MLH1, TENM1, PPP3R1, SPATA6, ANKHD1, BRWD1, ENSG00000268465, ARVCF, PACS1, SLC35F5, ORC2, ZNF791, STXBP3, VPS16, TMEM9B, SETD3, IKBIP, ERCC4,
C1orf56, AARS2, PRMT3, TRMT2B, C5orf15, DDHD1, AMD1, ARL4A, SLC2A4RG, SMAP1, SERGEF, CNOT6, ULK1, NDUFS1, CALD1, CELF3, TSPAN1, ANXA7, HNRNPLL, MTX2, RAVER2, ENSG00000285542, TMEM243, ENSG00000256349, PDK3,
ENSG00000282034, CDK17, USP25, MRPS18B, CLPX, NCBP1, ENSG00000272772, CSTPP1, PGGT1B, TMEM64, ENSG00000285641, KIF5C, HTT, ARHGEF12, ENSG00000263809, PHLPP2, TPP2, MARS1, HECTD3, EIF4EBP2, KCNJ6, B3GAT3, MMP2, ENSG00000285526, TPTEP2-CSNK1E,
RPL7, MANBA, BLVRB, DENND11, CEMIP2, GNS, BTF3L4, TMEM115, NECTIN4, ENSG00000285130, CISH, TFAP2C, S100A14, VPS13C, MLLT10, TNKS2, TAX1BP1, AK4, SCFD1, SYTL2, ABHD17B, RRP1B, KBTBD2, CNOT11, KLK1,
NAPA, MCTS1, NR6A1, SLC29A1, CASTOR2, CENPX, HIP1R, EML4, PAK2, EEIG1, PTGES3, LIN54, ANGEL1, PTPRJ, KNOP1, RCN2, LRPPRC, KRT7, POLR2G, GFM1, SENP3-EIF4A1, ESR1, LARS1, GRIN3A, DIS3L,
ASTE1, WASHC1, ENSG00000255508, TRPS1, ATP6V1A, SLC30A1, IL1RN, SSBP3, RPF2, TCF12, PTPRM, PHLDB2, ENSG00000285854, RBM41, CRTC3, SP1, GJB2, RGL2, OSBPL9, KDM2A, PURA, XBP1, FARP2, ATAD5, TSPAN9,
USP22, INTS3, ZC3HC1, VPS18, SKIL, UNC50, MAEA, PMEPA1, SEC11A, SLC25A22, CCNI, ARHGAP21, ALG8, SLMAP, EZH1, SUCO, NIPA1, SYNJ2BP-COX16, TSNAX-DISC1, PLAAT3, ARHGAP26, CKAP5, ENSG00000273398, ZNF32, ROCK2,
PRKAG2, SULF2, ZNF148, RIOX1, PDLIM3, HADHB, LRIG3, NUCB2, TTC17, CITED2, SLC35A2, RBM5, FDFT1, ELAPOR1, SYNE2, ASS1, CHAC2, HS2ST1, FXYD3, MBTD1, ARF6, SPATA20, ADIPOR2, RAD51D, SMURF1,
ENSG00000290315, SLC7A2, NSMAF, THBS1, RPL27, ADAMTS19, SIN3A, TXNDC15, TCP1, MOB3A, DMXL2, CPNE3, MGME1, TANC2, GSR, H2BC10, KIF2A, NSUN5, MATR3, SLC61A1, GAREM1, HNRNPK, BCL2L2-PABPN1, BLOC1S5-TXNDC5, TANC1,
PGM3, HMCN1, NOMO3, ABHD2, AGO3, MRPS15, VPS13D, CCT6A, EIF2AK3, TIMMDC1, ADAM10, ATXN1L, NAGLU, RGMB, LAPTM4A, KDM6A, QKI, COPZ1, PHIP, CDK12, ALCAM, SPTAN1, ICA1, ENSG00000258864, GREB1,
EXOSC3, PPP2CB, PTPN23, ITGA1, SLC35F6, NOCT, ENSG00000255872, NSD3, RETREG3, ENSG00000266086, RAD54L, VDAC1, RAB13, FEM1A, SACK1B, WDR19, SGMS1, DDX46, ID3, ENSG00000267618, PPA2, ZFYVE9, NUP160, SRPRA, IREB2,
KCNMA1, ITSN2, NCOA3, ENSG00000284820, SEL1L, TFRC, COX16, RIOX2, EIF2AK4, GALC

Targets supported by HITS-CLIP, PAR-CLIP (317):
ACACA, ACTN4, ACVR1B, ADAR, ADNP, AKAP11, AMMECR1L, ANGEL2, ANKHD1-EIF4EBP3, ANKRD17, ANLN, AP1G1, AP2B1, APH1A, APP, ARFGEF1, ARID4B, ASH1L, ATF6B, ATG9A, ATL2, ATRX, ATXN2L, AURKAIP1, BAP1,
BAZ1A, BBX, BLTP2, BMI1, BRD4, BRIX1, CAB39, CAND1, CANX, CCAR1, CCND1, CCNF, CCT7, CD44, CDC25A, CDC25B, CDC42SE1, CDK1, CELSR2, CENPF, CENPO, CEP170, CERT1, CHD3, CHD8,
CLPTM1, CLTC, CLU, CNOT1, COPS2, CREBL2, CSNK1A1, CSNK1D, CSNK1E, CSNK2A1, CTBP1, CTCF, CUL3, CYFIP2, CYTH2, DCAF1, DCAF6, DCTN6, DDX21, DEPDC1, DERA, DHX38, DIAPH1, DICER1, DLG5,
DMTF1, DNAJC21, DNAJC3, DOCK1, DSP, DST, DUSP7, DYNC1LI2, DYNLL2, EEF1G, EFCAB14, EFTUD2, EHMT2, EIF3A, EIF3B, EIF3H, EIF4A1, EIF4B, EIF4G1, FAM204A, FASTKD5, FAT1, FBXO42, FLNB, FMR1,
FOXJ2, FRYL, GATA2, GATAD2B, GCN1, GIPC1, GNAI2, GNAS, GNB1, GRINA, GRSF1, GTF3C1, GTPBP4, HADHA, HECTD1, HERC2, HERC4, HIPK1, HMGB2, HNRNPD, HNRNPDL, HNRNPH3, HNRNPM, HSP90AA1, HSP90B1,
HSPA9, HUWE1, IER2, IFT22, IGF1R, IMPDH1, INTS1, IPO7, IPO8, IQGAP1, ITGB4, KDM6B, KHSRP, KIF23, KMT2A, KMT2C, KPNB1, KTN1, LAMP1, LARP1, LDB1, LDHB, LEO1, LMNB1, LRBA,
LRRFIP2, LSM3, MACF1, MAPRE1, MCU, MDM2, MEA1, MED13, MED13L, METTL16, MGAT2, MIA3, MPHOSPH10, MSH6, MSI2, MTCL1, MYH9, MYL12A, NAA25, NAA50, NARS1, NBN, NCK1, NECTIN1, NF1,
NIBAN2, NIPBL, NPLOC4, NPM1, NR2C2, NSD1, NSMCE3, NSUN2, NUCKS1, NUMB, NUP188, NUP54, NUP85, NXF1, PA2G4, PABPN1, PAIP2, PCNA, PDCD11, PDLIM5, PDS5A, PEA15, PFKL, PHF20, PHLDB1,
PLEC, PLEK2, PNRC1, PPP1R12A, PPP2CA, PPP2R1A, PPP2R5C, PPP2R5E, PPP4R3A, PPP6C, PRDX1, PRKAR1A, PRPF38B, PRRC2A, PRRC2C, PSMB4, PSMD2, PTK2, PTPN1, PTPRF, PUM1, PUM2, PURB, QSER1, RAB35,
RAB6A, RAF1, RANBP1, RANBP2, RBM33, RBM39, RBM6, RIF1, RNMT, RPL19, RPL26, RRM1, RSF1, RTF1, RTRAF, SAMD4B, SAR1A, SART3, SBNO1, SC5D, SEC24C, SEC62, SENP6, SERPINH1, SERTAD3,
SET, SETD1A, SETD1B, SF3B1, SF3B2, SF3B4, SFPQ, SIPA1L3, SKP1, SLC25A24, SLC25A5, SLC3A2, SLC7A5, SMARCA4, SMC4, SNRNP200, SNX10, SOCS7, SPEN, SQSTM1, SRCAP, SRPK1, SRSF1, SSR2, STIP1,
STK11IP, SUPT5H, SYAP1, TACC2, TAGLN2, TBC1D9, TET2, TMEM259, TNPO2, TNRC6B, TPX2, TRA2B, TRIM37, TRIR, TRRAP, TTC8, UBAP2L, UBE2O, UBE3A, UBP1, UBR4, UBR5, URM1, USF1, USP24,
USP34, USP37, USP7, VARS1, VPS35, WASHC5, WDR20, XPR1, ZBTB38, ZBTB41, ZFP91, ZFR, ZMYND11, ZNF292, ZNF407, ZNF609, ZNFX1

Targets supported by HITS-CLIP, PAR-CLIP, qCLASH (1):
TXNDC5

Targets supported by PAR-CLIP (2346):
KIF3A, TRIP13, DCAF11, SH3RF1, CHD2, RAB5B, BAHD1, MRPL28, ENSG00000263020, UBA1, PRNP, TMEM38B, OXCT1, CCNG1, MTPAP, LIG1, MPLKIP, PAFAH1B2, FEN1, KIF4A, USP16, PCSK9, PRPF18, FAM193A, CRACR2A,
YWHAG, EPAS1, ZBTB40, XYLT2, GLYR1, UCHL3, SNRK, DCPS, TRIM28, FBXO21, RNF40, DBN1, UNC13B, SERINC1, KLHL20, PPP1R15B, CBX4, PTDSS1, ENSG00000173867, SRPK2, PDGFA, MAP3K2, ITGB1BP2, ANAPC13, SPTBN2,
IGSF9B, KANSL1, AP2A2, BCLAF1, MCL1, MORC2, IGSF8, KAT8, RCC1L, TPM4, RBM26, FLNA, TNPO1, ASF1B, ZC3H10, DDX17, ING2, TFB2M, TCEAL9, NLRP2, DMTN, NR1D2, YTHDF3, HDGF, MCM3,
GMNN, DCP2, MCMBP, WASF2, GLUL, POLR1A, CSGALNACT2, PERP, TOPORS, ATP9B, PCNX4, DCAF4L1, CTDP1, MCM8, CDC42EP1, PEX6, RPS6KB1, DHCR24, PATL1, MARCHF6, TMBIM1, RAP2B, G3BP1, USP3, OSBP2,
LRP10, GARRE1, TRIM36, XPO4, BRD2, SDF2, ARID1B, AP2S1, NABP2, RBBP5, HMGN3, EPS15L1, SAMD1, TADA3, ZNF512B, FAM53C, SOCS4, EPOP, RAD1, HERC1, DDX3X, PLEKHM2, PLOD3, SLC39A14, EP300,
PFDN4, PLEKHA7, MRPL4, TLE2, DPF2, CLUH, AKAP12, MINK1, MAPT, SMG7, EREG, ZBTB24, PPCS, YME1L1, SRC, LAMTOR1, PRDM4, RBM14, CUTA, PPP2R2A, MRFAP1, SMTN, CPT1B, LSM11, GALNT5,
PSMD7, JAGN1, SETD6, CACTIN, EZH2, PRDM10, TARDBP, DYNC1H1, SUPT16H, RESF1, MET, TROAP, PPIH, TOMM22, CNNM4, GRPEL1, GNA13, ATP2A2, MGA, SPATA2, ANP32D, LYPLA1, NUP58, RIMS3, GPS2,
ATG101, CALCOCO2, PPM1G, TOMM7, NOSIP, CKB, FRS2, SLC25A38, RNF113A, SCAF1, RBBP6, SREBF1, PDIA4, PRRC2B, NUDC, MAP2K2, SNAP29, AAR2, RNF216, TBC1D14, CDC23, DHX9, CSTF2T, NCAPH2, N4BP2L2,
PRPF40B, TNNT1, MFN1, RABEP1, WDR46, TRIAP1, NFKB2, POLD2, RUVBL1, PLA2G15, UMPS, BEGAIN, MED19, GTF3C5, PTPA, SON, HSBP1, POLR2A, SLC35C1, NIT1, RNF169, FIP1L1, ENAH, GBP3, RRS1,
SEPTIN5, HNRNPL, RPL13A, MYBL2, PPP5C, GRPEL2, SLC1A1, TAF7, LETM1, GOLGA2, EEF1D, PPP4R2, NELFE, ARL8B, VPS37C, WDHD1, UGP2, SPTLC2, TUBB4B, ANKDD1A, KPNA3, MGAT1, NFIB, DCTN3, ACE,
MYCBP2, TOMM20, ELK3, PDE12, KIAA0513, ERRFI1, MTUS1, UBN1, SRI, IRGQ, DDX47, NFATC3, SUB1, NONO, FKBP8, TICRR, THAP6, SELENOW, SUGP1, TMEM178B, GON4L, UBE3C, RARA, DBR1, APLP1,
MRGBP, KMT2E, NSD2, GTF2E1, FAM135A, MARCHF7, MTERF4, CBL, SKI, ATXN7L3B, PMS1, WDR43, STX12, SLC16A3, GBE1, EXOSC9, CCT3, PSIP1, SMARCB1, CCDC186, SPPL3, CUX1, B4GALNT3, LAMB2, PIP4K2A,
DSTN, VIRMA, HSPA2, EIF2B5, API5, ITPKC, BLTP3A, PTBP3, PPIG, ACOT9, ARID1A, UBE2Q1, PJA1, U2AF1L4, GNPTAB, GET3, MESD, ZSWIM6, HAT1, EIF1AD, PFN1, TMEM87A, SNAI2, ZFX, WDR90,
BTBD1, MRPL42, PAK1, WDR33, JADE3, LAMA5, CC2D1A, GUF1, SNAP47, AKAP17A, REXO1, KIF22, SENP1, ZCCHC8, EFNA3, MRPS6, TUBA1B, PPAN-P2RY11, DDRGK1, RPL14, C20orf96, ING1, TTC14, RNASEH2A, ATL3,
ZBED6, LOC128125816, FNIP1, SGO2, TGOLN2, EWSR1, CERS2, CDCA2, STK10, TNIK, KMT2D, BBC3, NUP205, KLHL38, CHRD, MBD4, ARHGAP1, RANBP10, BCL9L, GABPB2, DDX19A, TEDC2, TARS1, SNRPD3, VIM,
ERP29, BIRC3, BAZ2B, TSR2, MXD3, BAG3, SETD5, TMEM63B, HYCC1, C19orf47, CMYA5, AATF, INAFM1, FCHSD1, GLO1, TCERG1, NTMT1, SAT1, PIM2, MCM10, CDK4, GOSR1, CPPED1, ZNF263, FTL,
PSMD14, TP73, MINAR2, KBTBD7, CDK16, NDUFC1, MSL2, MXI1, JMJD1C, PRPF8, POLDIP3, KRT8, LEMD3, NOL9, TP53, ASAP1, ZBTB44, CCDC77, SUGP2, CACNB3, DDAH1, NR4A2, IFI30, DNAAF5, GPR137,
NMT1, SEC63, SCAF8, DNAJC1, PHF8, PSMC5, TP53I11, CXorf38, DYNC1I2, TMCC2, RAPGEF2, DDX39B, MKI67, ZNF326, DIXDC1, DOT1L, ADCY6, STK40, LIN7B, PNISR, SMG1, TONSL, RHBDF2, APPBP2, CAPN2,
HEXIM1, FAR1, NCAPD2, PRKCZ, PUF60, ZBTB1, MRPL37, AHSA1, PIGT, IRAK1, ACVR2B, RPL3, CABIN1, KIAA0753, FAM171A1, UGDH, EPHA2, PANK1, ZFP62, PRMT5, COPE, SDF4, CDC37, REST, ACSL5,
MARK2, SIPA1, MAPK8IP3, COX6B1, RAP1GAP, NUP107, HDAC7, NEURL4, SF3B3, TJAP1, FHOD1, MTF1, THAP1, CDH1, SASH1, RFX1, TIMM17A, UBC, MEIG1, CCND3, LENG8, COMMD10, PPP1CB, POU2F1, ANP32E,
HAPSTR1, HNRNPC, TPT1, ASCC1, RTCA, NFKBIA, HYLS1, CDK5RAP1, RPS8, GNL3, SF3A2, TERF2IP, PSMD3, PPFIA3, NGDN, ZNF830, KPNA1, MX1, LATS2, KCNH8, PCNP, GLI2, ACTG1, NBR1, DNM2,
USP36, KIFC2, PLBD2, NSFL1C, RPS16, DHX33, DDX10, FHIP2A, ZMYM3, MTHFD1, YWHAB, MAN2A2, MED1, LMX1B, FAM171A2, NUP43, KIAA0232, RAB8A, EIF5, ADCY3, CCDC137, BNIP2, KIAA2013, SLC39A10, PALM2,
NPHP4, CKAP4, TBC1D9B, SCAP, OGFR, PEDS1-UBE2V1, AFG2B, SETSIP, KIAA1614, MBTPS1, BMP4, PARD6B, STARD7, SNX1, PIGW, FXR1, DDX18, AFDN, ACBD3, CDKN1B, ESF1, PRPF38A, CLIP2, HIF1A, RREB1,
ZMYM1, BCCIP, RCC1, FNBP4, LCMT2, DIRAS1, PLCB3, TNFRSF21, NUCB1, CTDNEP1, XPO1, MKNK2, EZR, AXIN2, RBPJ, CLSTN1, INO80E, ZNF207, IMP4, SSH2, FGF18, TSLIG3B, CREBZF, AP5B1, PLK1,
RTCB, FOXA1, APAF1, MRPL21, NAA60, ACIN1, PRKDC, HSPD1, B4GALT2, GFER, KPNA2, DDX20, CELSR3, ZC3H4, LINS1, GAR1, PSENEN, MRPS5, DDX6, CALM1, FBXO41, AGPAT5, CPEB4, MAK16, IRS1,
CCN1, RAI1, OTUD5, KLHL21, GCLC, TBC1D8, HMG20B, ZYG11B, SUSD6, AGO2, FAM110A, SAT2, LASP1, MCM4, CCDC117, TBC1D20, HPS4, PALS1, SEZ6L2, MYADM, CDC73, NFIX, CHKB, ELOB, RPL30,
GPC1, ARHGAP12, TMBIM6, YIPF5, RAB6B, PHF6, SHCBP1, C1QBP, SF3B6, HASPIN, BCORL1, MGAT4B, ABHD5, MARK3, WBP2, TAOK2, TACC1, SNTB2, IMPDH2, FAM91A1, RASSF1, UTP25, MEN1, PREPL, IMPA1,
DERL1, SBF1, RBM15B, CASK, CEP55, RSRC2, AP2M1, CNOT4, ACOT6, TMEM127, URGCP, IRX5, KAT6A, KIAA1549L, SNX9, CAPN15, ZNF24, PYGM, RBM28, TTF1, MECP2, DHRS13, TOMM5, FHIP1A, OGDH,
MAPKAPK3, PLOD2, SETX, ORC6, ARCN1, ZNF710, RGS17, KCTD17, PPRC1, RGS3, CDT1, PSMB3, UBR3, FAM174C, HNRNPH1, SAE1, TRIM26, COPS6, FKBP5, AR, HSPA4, MDM4, FAF1, MAP1S, LSG1,
COL6A1, HP1BP3, EDRF1, ZNF286A, JADE2, RPLP2, HSPA13, EXOC8, HACD3, NPM3, DDX41, MLPH, DUSP16, SRRM3, LUZP1, THRA, DIDO1, CAST, DPY30, EIF5B, LRP6, DDX23, MANF, DCAF8, SEPTIN9,
ANKRD40, COL18A1, ENOPH1, SNX29, FNTA, RGS10, ABCA2, IST1, ERCC3, RPL8, CDK6, AKAP13, WIPI2, YOD1, SH3BP5L, F11R, IQSEC2, FBXO3, SEC24D, HDAC1, SRSF7, NUCLEOLIN, TUBB, LOC112694756, SPHK2,
SEC23A, BCL9, TOP1MT, IFT57, CASP8AP2, FAM193B, PARPBP, TMED5, SHOC2, PREX1, TRAPPC3, OAZ2, NAE1, CCDC124, NF2, DHX36, PAWR, MED20, BUB1B, CTPS2, MAP4, TMX1, NCKIPSD, PACSIN2, DCAF7,
ILF3, PAK4, UPF1, RNF34, AMBRA1, SPTLC1, ZNF561, AP1M1, EXT2, NAIF1, PMAIP1, FURIN, ERCC6, PJA2, RRM2, KAT6B, SYMPK, SNRNP70, CBX5, MTR, PSMD4, EXOSC7, WASL, FOS, CAMK2D,
CLSPN, PLXNA1, MYO5A, ALMS1, NRM, MYT1, HCN2, PER1, CREBRF, ATP6V0E1, USPL1, XAB2, SHMT2, PTP4A2, TEAD1, MAN1A1, VCPIP1, VHLL, LMNB2, ZNF638, TMEM67, TNKS, UBTF, CSDE1, SMC2,
ERGIC3, MDH2, FOXRED2, NACA, MAPK11, PLCD3, SPIN1, GEMIN4, TAF13, YWHAE, UQCRB, SOCS3, SRSF10, PROSER3, GRK2, JUP, UHRF1, APBB2, ALDH16A1, EDARADD, PDHX, NEK2, CFL1, MFAP1, HSP90AB1,
GOPC, PDIA6, ABRACL, SLC38A2, MARS2, ZSWIM8, RPL5, CAMTA1, PSMD6, MAPK14, DNAJC14, AHI1, KIF5A, VPS33B, ZC3H15, RAD21, GPRC5A, EPHA1, NOC2L, GMEB1, C5orf22, SLC44A1, TRIM21, RIPK1, PCGF3,
PHLDA1, GZF1, LUC7L3, STAU1, TRAM1, HYOU1, UBXN6, CAMSAP1, DRG1, ATP1B1, DENND5A, DPP9, TNRC6A, IPO5, HTATSF1, SNAPC2, ZNF217, CCDC9, H2BC14, NDC80, NAA15, OSER1, BCL7A, NEDD4L, CEP152,
PLIN3, WDR55, NUP98, HK1, TTYH3, FOXK1, CTDSPL2, STXBP1, SHROOM3, TUBA1C, SSU72, EEF2, TBCB, WDR45B, PPP1R15A, PCDH7, RCOR3, AREL1, ITGA5, CARM1, DCTN2, ZDHHC9, C8orf33, NADK2, ATF1,
USP38, ASNS, MAP2K1, ZRANB1, PPP1CC, TMEM167B, FIGNL1, WARS1, PTBP1, ATP5ME, NEK4, GRIK5, CHMP2B, GPN1, NDUFB6, COPS4, ATXN7L3, DENND4B, RHOA, GTF3C4, CYC1, ADISSP, PSMA1, CHTF8, ASAP2,
MSN, FLAD1, HNRNPA2B1, BMS1, TLN1, SRSF4, LRRC41, MAST2, CTNNA1, RIC8A, TTC1, LRRC47, MAP3K11, TRA2A, CRIM1, ARRDC2, CELF1, CHMP2A, SNRNP48, STYX, ENSG00000198211, LRCH4, IWS1, TPPP, TFPI,
EXOSC10, CDK13, CD81, TAF3, WDR26, SEMA4B, SLC41A1, STX10, SLC39A6, KDM4A, TLNRD1, CCDC93, PARK7, SSR1, SUDS3, LRRC8C, MYBPC1, GET4, EPRS1, CHSY1, ZKSCAN1, ZNF557, ETFB, CHERP, CPSF1,
TRIM5, TOX4, GOLGA3, DDR1, NFYC, SMARCA1, FBXO44, ABCA12, TPGS2, UBAC1, OTULIN, GBF1, R3HCC1, PRKD2, RAB1A, PSTPIP2, POGLUT1, TUBGCP3, YARS1, RLIM, RBM10, FNBP1L, SHC1, MBD1, DCUN1D3,
POLR2B, ZFHX3, RNF20, PGBD2, TLE5, HNRNPAB, MAPRE2, HMGCS1, STRAP, NOL11, ACLY, MED11, SLC4A7, SLC20A1, H4C2, CTSF, SNRPF, ZBTB7B, DSN1, PELP1, LATS1, MORF4L2, SCML1, YIPF3, MTA2,
ATAD2, PCYT1A, LRRC45, NOA1, POLR2M, SRSF3, PPP1R18, RIOK3, CDK11B, MIEF1, FASN, PSMC4, UBA3, FUBP3, SAFB, ORMDL2, POLE, RNF130, DCLRE1B, NUP62, PYM1, ATR, MTHFD2, PANK3, FANCE,
DGCR8, UBE2R2, CNDP2, RPL22L1, RPL23, SYPL1, CTTNBP2, SPECC1L, VHL, ZSCAN29, RNF11, SQLE, PRELID3B, ZNF451, G3BP2, SND1, PHAX, ASXL2, IRF2BP2, PARP2, GLG1, ZNF184, DLST, SPTY2D1, ANAPC5,
DCUN1D2, MYCL, PBRM1, SEC14L1, DEF6, GAK, OXSR1, AAK1, TRPM2, CBX6, HELLS, CDR2, NUP93, KIAA1671, TUBB6, AGRN, MAPK8IP1, SF3A1, SMCR8, ENTPD4, NOP14, ADNP2, KPNA4, DNTTIP2, THOC2,
MVB12B, FANCA, MCOLN2, LOC114841035, ARHGAP19, BRI3BP, DDIT3, LAS1L, GNAI3, F3, MRPS34, ZNF567, DCAF5, NFKBIB, RAVER1, LTN1, OBSCN, CHD1, ZNF436, ZNF316, NR4A1, AP1B1, POP1, CMAS, PNN,
SZRD1, WWC1, SUCLA2, CBFB, DDHD2, GPR162, TAF1, DCUN1D5, CDCP1, LDLR, FXR2, ABL2, SLC9A1, PLEKHG5, TCF7L2, SDHB, ARPC4, CDC34, MT-ND6, MAN2B1, RPRD2, KIF13A, UBA52, ARL6IP1, VAC14,
TET3, SUZ12, RASAL2, RUVBL2, TRIP12, PDHA1, TSR1, BRPF3, SNRPB2, TSEN34, ZNF142, RETREG2, GRB2, OGT, LRPAP1, ENSG00000260836, RILPL2, CLDN12, NCAPG, MAP2K3, CD2BP2, PSMC3, LTBP4, RBM17, CYP2R1,
VCP, SLC60A2, RNF10, ZBTB4, TK1, GPBP1, SLC44A2, PRR12, GINM1, CNOT8, TBC1D2, PIGM, FNBP1, SCRIB, EDC4, ST14, ANAPC15, PHB2, ITPRID2, INO80D, ELP1, EIF4G2, NINJ1, LMTK2, TXNDC12,
FAM111A, KMT5A, DCHS1, ZBED4, KCNN1, SS18, RPN1, CEP97, SYT1, TPBG, PGAM5, BAZ2A, ZIC5, SCD5, LZTS2, MRPS23, ADGRL1, C1orf52, PPP1R9B, TRIM44, ICE1, DAXX, USP42, OSBP, PITPNB,
POLE3, DMBX1, PAQR6, DAG1, GTF2B, RUBCN, LRRC8A, BRPF1, POLR3D, CEP295, PPIE, NKRF, MTF2, RPL13, ATG4B, NIFK, IARS2, SYNGAP1, PTMS, CCAR2, DDX54, BACC1, MAGED1, MYH10, DNMT1,
ANKRD11, OPTN, TXLNG, APLP2, FBRSL1, IGF2BP2, INCENP, AAMP, SDAD1, BAHCC1, CNOT3, CHAF1A, RFX7, NOP56, GTF3C2, PALM, DHX16, TTI2, CDV3, RPL31, GSE1, HMGA1, NDUFAF6, SV2A, POLR3G,
STMN1, MAPKAP1, TACC3, SURF6, CNN3, ATP1A3, PPP2R1B, ITGAE, HNRNPUL1, ABL1, MKRN1, RERE, CCDC12, TRIM25, MED15, EDEM3, UBR7, BUB3, SLC25A3, PBX2, EIF5A, DRC4, NOP2, ADAMTS13, UBN2,
ZBTB45, POF1B, BRD9, TRAPPC13, CFAP53, USP1, AZI2, GALK2, CNBP, EIF3E, DHX29, SALL1, RMDN3, IER5, ETV3, SECISBP2L, SAP18, EIF1, EBP, NOAZFP, MRFAP1L1, MED17, CHD4, AGAP1, B3GNT2,
TDRD3, SLC7A6OS, SHKBP1, TMEM265, HSPA5, YKT6, SH2B1, TNRC18, ELP6, SFSWAP, ERF, PSME3, TALDO1, ABCD2, PRSS23, MRPS21, POLR1B, SPATA13, GPALPP1, SACS, ZSCAN16, TEX2, ZNF526, STK35, SUPT6H,
PHC2, NFIL3, YY1, MICU1, SEC24B, PIM1, CCT5, CTTNBP2NL, UPF2, DDX27, STAG1, WDFY3, CRAMP1, ZCCHC7, MYC, NIPSNAP1, ANP32A, KRT80, IRF6, PWWP2A, BZW1, CCNB1, RHBDD1, PSMA2, TRIB1,
NDE1, CHMP1B, BRAP, FLYWCH1, POGK, DUSP4, CHM, MTG2, PLCXD1, GARS1, CACUL1, RPS19BP1, VCL, ZSCAN9, SIX4, FAM234B, PLEKHA1, PDCD5, SSR3, NDUFB10, KAT7, TRAF4, LAMTOR2, RAC1, CWC22,
CDK2AP1, OPA1, TAF9, C19orf53, RNF220, PHF14, EFNA1, PINX1, CIC, UBE2W, HBS1L, MRPL52, MYO1C, IRX3, MTRR, SEC16A, TRMT10C, RANBP3, BLTP1, YLPM1, SHROOM2, MID2, PDCL, KDM1A, EHD1,
CMBL, SMG5, PNP, DYRK1A, HS3ST1, RGS20, RANGAP1, OTUD3, ZNF107, PRKACA, XPNPEP1, TRIM72, MRRF, RPA1, SAC3D1, GNL2, BPTF, EDF1, PKM, CTNND1, ATP8B1, U2AF2, KIAA1217, GPAT3, TMOD1,
RNGTT, USP5, EIF3I, PRPF6, COPA, CPSF7, NCOR2, MAD2L1, CDC5L, HBE1, HYPK, MEX3D, ZNF639, WNT16, CEP76, SNRPD1, SUN2, HSD17B13, KIAA0930, GNAI1, XRCC1, NGLY1, SMAD3, ABCC1, DDI2,
NSMF, PHPT1, TAF1C, GTSE1, MED31, TRPV1, ITPR1, SH2D3A, S100PBP, NUDT3, TMPO, CHD1L, FKBP4, CDC6, RGL3, TIMM23, TP53INP1, ZC3H14, DPYSL5, L1CAM, TPI1, RELA, ANXA1, B4GALNT4, AXIN1,
BCR, NEO1, MPHOSPH8, NRBP1, HOXA3, KRI1, ERBIN, EIF4A2, TENT4B, TNRC6C, AFF4, PHF2, CYCS, KIF3B, SMDT1, TSC2, PTPRS, JMJD6, ANKLE2, SYS1, CUL4A, MTMR12, TBCC, MEX3C, CACNA1H,
CLASP1, UGCG, SLC4A2, CSPG5, KIF20A, LMF2, DSCC1, L3MBTL3, YTHDC1, IFNLR1, SNRPC, CDCA7, SMARCA5, ZMAT2, VAPA, GDI2, ARHGAP5, FZR1, FOXM1, EMB, SENP3, PLD1, MANSC4, MRTO4, GSTO1,
WDR82, RPL7A, MRPS11, SRRM2, SSRP1, ZZZ3, RANBP6, TENT5A, LRP4, RPS27L, PIF1, PKN2, NME6, TPR, ZNF41, LOC128125822, SHLD3, PCGF5, ATN1, SMC1A, GCC1, EXTL3, DDB1, SCAF11, TRAPPC14,
L3MBTL2, FAM107B, CENPH, LSS, NFATC2, C9orf78, CCDC6, CWC15, ZNF574, GGPS1, RABGEF1, SF3A3, GAA, IP6K2, SLBP, LMNA, PPARGC1B, NDUFA12, AKAP8L, BICRA, ZDHHC18, DDOST, NKTR, BRD8, CHD7,
SMARCC1, RPRD1B, ALPK3, PAPOLA, PNPO, SLC25A28, UBE2K, LTV1, SETD2, BAIAP2, EGFR, CHML, SF1, EIF3G, ZNF141, KIF21A, GTF2E2, ZNF704, FOSL1, KIF1B, BAZ1B, DHPS, WAPL, ILK, CWC25,
KMT2B, VRK2, DHX15, DDX5, C1orf174, RPL38, HEG1, TMEM54, DAB2IP, DKC1, BMF, SLC7A1, NECAP1, FAM50A, TUFM, HNRNPU, ZMYM2, DRG2, PRPF40A, CDC123, ARAP3, PHF1, SMARCD2, PSME1, RBFOX2,
GBA2, CTNNB1, ZDHHC5, GLE1, NELFCD, KITLG, TOP1, PABPC4, ODC1, BACE2, LIMK2, DUS3L, TAF6, FCER1A, CAPRIN1, PI4K2A, PPIP5K2, DTX4, ESD, CEP170B, NIPSNAP2, ST3GAL4, CD46, TTLL3, PBDC1,
BICD1, HOXB4, NAP1L4, TNFRSF10B, MUL1, CAMSAP2, KRT19, PDZD8, PPP4R1, RHEB, ADAM9, PALLD, POGZ, LRP8, MTHFD1L, PPIB, HIPK2, TAF1A, FBXL14, BFAR, FARSA, PHACTR2, CLIC4, STK11, NDUFB9,
NCSTN, MAGEF1, MOGS, PRPF3, BYSL, ERC1, SHPRH, TEX264, ZNF410, LIMA1, PRPF19, SLC39A7, RIMOC1, MYL12B, REV1, DHX30, HNRNPR, MRPL10, REPS1, CAMLG, PSMA4, LCOR, WDR74, ZBTB10, CSK,
AGGF1, SACK1H, LARGE2, MYO1D, RTF2, EIF4H, COX5B, MAGOH, TUBA4A, PRKAA1, AIMP1, COA6, CENPB, MCM7, POLG, PNPLA6, HDLBP, SPRYD4, ELK1, FBL, NCOR1, GTF2F1, SRM, CPOX, PFAS,
INF2, SOCS5, PIBF1, PDHB, BCOR, GRB7, WTAP, TRAPPC10, GTPBP1, SPOPL, PPP2R2D, TULP4, BRCA1, BMP2, AP1S1, BRD10, TUBGCP4, QTMAN, MED21, CASC3, HNRNPA3, HK2, EIF4E2, TAOK1, RO60,
PFDN1, KLHL36, ACAT2, C2orf68, CFL2, YEATS2, GANAB, NETO2, HNRNPA0, TUBGCP2, MAF1, ITPR3, SETD7, SESN1, PVR, ALG11, ANXA4, MYH15, DNAJA4, CSNK1G1, KIF5B, TPM3, RNF213, GPCPD1, TFG,
KLHL11, CXXC1, LIN7C, ARPC5, AKT1, ARHGAP29, CRKL, WAC, WDR59, GYS1, MT-ND5, COLEC12, XRCC6, SCARB1, RASSF3, BICRAL, FUCA1, ARK2N, FAM8A1, FGFR1OP2, E2F2, MTOR, MAST1, RBM12, DVL2,
RPS9, PPP4C, NCBP3, TGFA, PIAS1, NRDE2, EIF3M, GRWD1, COPS7B, AP3D1, SLU7, TOR3A, MSANTD4, IGBP1, NAT10, SYNCRIP, RNF44, CCDC174, THRAP3, CALM3, POR, IQCB1, KANK1, RALY, ADD1,
WNK1, ATP6V1D, REEP4, RFWD3, PHF3, YARS2, ZNF770, PTGFRN, NFE2L1, IL6ST, TMSB10, PTRHD1, NQO2, ADSS1, ABCF3, FANCD2, CALR, GNA11, PPP1R10, CEP95, SRSF11, NFYA, PI4KB, RRP15, MARCHF5,
ZFHX4, PCM1, ELOA, PIEZO1, ZNF106, BICDL1, TFAP4, ASCC2, EXOC1, COA8, CYB5D1, BPNT2, H2BC5, TXNIP, TBC1D16, PPP1R13B, JPT1, ANKRD50, THAP5, MAPKBP1, NDUFV1, BAG6, AARS1, RNF167, BICD2,
GINS2, ADGRV1, ZNF460, SLC4A3, KDM5C, CFAP20, ING5, PRPF31, GPC4, C1orf226, PRC1, EPHB4, CDK2, GJC1, ZNF629, PROSER1, ARSD, CCDC47, AZIN1, HNRNPCL1, NAT9, FLNC, CHMP4B, YBX3, TPD52,
SBK1, VAMP8, PDCL3, CSNK1G2, HNRNPF, ANP32B, PKP4, MYO19, FEZ2, KHDRBS1, HMGB3, CEP350, TSHZ1, CLK3, BTBD7, COQ5, WDR44, SNAI1, CLIP1, TSLIG3A, PRDM2, DRAP1, TXLNA, NAP1L1, TRIM8,
JUNB, KREMEN1, MTDH, AAAS, GABARAPL2, CEP131, HECTD4, FBXW8, PDAP1, HDGFL2, ENSG00000284292, PAICS, COPS3, SRRM1, TPM2, ZMYM5, MLEC, UBE2V2, LLGL1, EPC1, TOP3A, DNAJB1, SNX6, AHDC1, UNC45A,
PRCC, RRAGC, EIF4A3, ENSG00000260272, CYSTM1, CREBBP, SLC25A6, TAF1D, FBXW7, DNAJA3, TOE1, KLC2, MARK4, ZBTB20, RALBP1, ATF3, NACC1, HTATIP2, MAP4K4, SCD, STK4, UCK1, CCDC88A, C6orf62, FASTKD4,
TOR1B, NDUFB3, KCMF1, GOLGB1, PPP6R1, EEF1A2, CHP1, TOMM6, KDM3B, EBNA1BP2, TASOR2, UBAP1, MAZ, AKIRIN1, BUB1, DNAJB14, CAPZB, SACK1G, GPAT4, FOXC1, ITGA3, DDX24, PARP1, STAG2, ZER1,
BTBD2, STK3, MRPL32, CAND2, ATG13, WBP11, SART1, SLC5A3, STRIP1, CYB561, RACK1, MDH1, FBXO45, BRD1, RPL35, REEP3, RPS4X, CBX2, CACYBP, SPTBN1, SUGT1, ALDH18A1, NUFIP2, INSR, WIPF2,
TBC1D17, RPS6, STK25, TAF6L, UFD1, AMOTL2, TMF1, CYB5R1, TTC4, CUL7, CPA4, TBCA, PSMD8, DCAF13, SAV1, GTF2A1, USP14, UNC5B, TRIM23, KIF1C, RBBP4, NRDC, DAZAP2, ZZEF1, EPHB2,
CCDC86, TSEN54, LLGL2, FLII, SCG2, TGS1, EIF3D, AKAP1, RFC1, S100A6, RACGAP1, ASXL1, CDK5RAP2, DHX8, PALM2AKAP2, POLR3C, YAP1, CDKN1A, MBNL1, RBM25, DUSP12, MYO5B, RPL22, RPS20, UTP3,
CASR, PPP6R3, ARHGAP35, OS9, DTL, TESK1, SELENOI, SNIP1, ZNF654, RBM15, IPO4, GALNS, BRD3, FAM162A, VPS72, EIF2S2, CTR9, TMEM165, ABCF2, SUSD2, SRF, TSPYL2, ZC3H13, GNL1, RAB2A,
ATP2B4, SCYL1, FANCI, MYO9B, PYGL, NCKAP1, IPO9, SGSH, MAP1LC3B2, CEBPZ, RNF126, TERF2, MLLT6, COASY, MIER1, ACTB, BSDC1, KIFC1, TRMT5, ASB6, ZMIZ1, NUP50, MYL6, TOR1A, IFIH1,
CWF19L1, TPD52L1, TYW3, SERBP1, PTOV1, PRKRIP1, RPL12, RAD54L2, KDM5A, STK39, HS6ST2, MGAT5, KIRREL1, COPG1, PRP4K, EPM2AIP1, SARS1, MDN1, SLC25A1, POMK, DEK, GSPT1, ARFIP2, CHMP4C, PCBP2,
MAP1LC3B, FTSJ3, RPS3, HNRNPUL2, GATAD2A, DHX40, PSMA7, CNOT9, TSPYL4, CDCA7L, REEP5, MYO18A, EMG1, TRIM24, TJP1, HMGN2, MOV10L1, BCL7B, CNN2, CASP8, P4HB, CBX1, CUEDC2, STRN4, EGR1,
ATF5, TWNK, RABL6, TOR1AIP1, MDK, AHNAK, ZRANB2, ABCF1, ATP5F1A, GAPDH, ERLIN2, SDHC, KCTD10, PRLR, TUSC2, UBQLN4, PGRMC2, KRT18, GMEB2, SRP54, VEGFA, PRKCE, STIL, ANKRD10, ATP2B1,
PHRF1, RBM27, TIMELESS, PHLDA3, ENO1, SLK, SH3GL1, MAP1B, RBL2, TXNL4A, FGFR2, PPP1R8, BLOC1S2, ANKIB1, DR1, MTSS2, CFAP298, RUFY2, B4GALNT1, PHF13, RPS29, RDX, CYP26B1, MAP4K3, GGA1,
FKBP10, ASPH, QARS1, MCM5, TRIM13, MAPK9, ZDHHC3, GCC2, RTN4, NKAPD1, AMOTL1, PCNX3, RFX5, SORL1, MCM3AP, OGA, IFT38, MYH14, TFIP11, LAPTM4B, GULP1, AHCY, SNUPN, LPGAT1, PLXND1,
SUV39H2, SH3PXD2A, MCM2, KARS1, SOX4, ZNF462, RNPEP, LTBR, PPP1CA, WEE1, HSPA8, SNX4, HOMER2, HSD17B11, METAP1, TXNRD1, UBB, PAF1, SMARCD1, ZNF692, DNAJB11

Targets supported by qCLASH (1):
NEB
